Organism: Sus scrofa
Source: Gene Ontology annotations
Aspect: biological process
Evidence codes: IEA electronic annotation; ISS sequence or structural similarity

Genes annotated directly (3):
- GLUD1 (glutamate dehydrogenase 1): involved in, ISS
- PCK1 (phosphoenolpyruvate carboxykinase 1): involved in, IEA
- SIRT4 (sirtuin 4): involved in, IEA

Further genes annotated to more specific terms (7):
- ACLY (ATP citrate lyase)
- ACO1 (aconitase 1)
- CS (citrate synthase)
- IDH1 (isocitrate dehydrogenase (NADP(+)) 1)
- IDH2 (isocitrate dehydrogenase (NADP(+)) 2)
- IDH3A (isocitrate dehydrogenase (NAD(+)) 3 catalytic subunit alpha)
- IDH3G (isocitrate dehydrogenase (NAD(+)) 3 non-catalytic subunit gamma)

GO term: tricarboxylic acid metabolic process
The chemical reactions and pathways involving dicarboxylic acids, any organic acid containing three carboxyl (COOH) groups or anions (COO-).
Identifier: GO:0072350
Synonyms: tricarboxylic acid metabolism
Parent terms: is a carboxylic acid metabolic process
Child terms with annotated genes: citrate metabolic process (3); isocitrate metabolic process (4)
